# hypophysis

Organism: Mus musculus
Source: TISSUES (Jensen lab), knowledge channel; confidence from 1 to 5
Aspect: BrendaTissueOBO

A small oval endocrine organ that is attached to the infundibulum of the brain, consists of an epithelial anterior lobe joined by an intermediate part to a posterior lobe of nervous origin, and produces various internal secretions directly or indirectly impinging on most basic body functions.

Genes annotated directly: confidence 4, UniProtKB-RC (65):
- Pitx2 (paired-like homeodomain transcription factor 2)
- Tmx1 (thioredoxin-related transmembrane protein 1)
- Pitx1 (paired-like homeodomain transcription factor 1)
- Ncor1 (nuclear receptor co-repressor 1)
- Mif (macrophage migration inhibitory factor (glycosylation-inhibiting factor))
- Cpa4 (carboxypeptidase A4)
- Crhr1 (corticotropin releasing hormone receptor 1)
- Hdac8 (histone deacetylase 8)
- Zfp697 (zinc finger protein 697)
- Chgb (chromogranin B)
- Pld5 (phospholipase D family member 5)
- Rrp1 (ribosomal RNA processing 1)
- Casp4 (caspase 4, apoptosis-related cysteine peptidase)
- Aptx (aprataxin)
- Gpr22 (G protein-coupled receptor 22)
- Lrrcc1 (leucine rich repeat and coiled-coil domain containing 1)
- Pomc (pro-opiomelanocortin-alpha)
- Mbtps1 (membrane-bound transcription factor peptidase, site 1)
- Map9 (microtubule-associated protein 9)
- Mapk6 (mitogen-activated protein kinase 6)
- Trhr (thyrotropin releasing hormone receptor)
- Snupn (snurportin 1)
- Crhbp (corticotropin releasing hormone binding protein)
- Ap3m2 (adaptor-related protein complex 3, mu 2 subunit)
- Uqcc1 (ubiquinol-cytochrome c reductase complex assembly factor 1)
- Gmppb (GDP-mannose pyrophosphorylase B)
- Orai3 (ORAI calcium release-activated calcium modulator 3)
- Srprb (signal recognition particle receptor, B subunit)
- Csgalnact1 (chondroitin sulfate N-acetylgalactosaminyltransferase 1)
- Gh (growth hormone)
- Deaf1 (DEAF1, transcription factor)
- Tkt (transketolase)
- Alg8 (ALG8 alpha-1,3-glucosyltransferase)
- Vip (vasoactive intestinal polypeptide)
- Igsf1 (immunoglobulin superfamily, member 1)
- Pcmtd2 (protein-L-isoaspartate (D-aspartate) O-methyltransferase domain containing 2)
- Rpusd4 (RNA pseudouridylate synthase domain containing 4)
- Rnf41 (ring finger protein 41)
- Pcsk2 (proprotein convertase subtilisin/kexin type 2)
- Vps52 (VPS52 GARP complex subunit)
- Shld1 (shieldin complex subunit 1)
- Hus1 (HUS1 checkpoint clamp component)
- Nup50 (nucleoporin 50)
- Nhlrc3 (NHL repeat containing 3)
- Acd (adrenocortical dysplasia)
- Zfp2 (zinc finger protein 2)
- Pou1f1 (POU domain, class 1, transcription factor 1)
- Orc3 (origin recognition complex, subunit 3)
- Krr1 (KRR1 small subunit processome component)
- Pcsk1 (proprotein convertase subtilisin/kexin type 1)
- Lhx3 (LIM homeobox protein 3)
- Capns1 (calpain, small subunit 1)
- Rgs16 (regulator of G-protein signaling 16)
- P2rx2 (purinergic receptor P2X, ligand-gated ion channel, 2)
- Cga (glycoprotein hormones, alpha subunit)
- Lmbr1l (limb region 1 like)
- Rgs17 (regulator of G-protein signaling 17)
- Rlim (ring finger protein, LIM domain interacting)
- Vwa5a (von Willebrand factor A domain containing 5A)
- Ubap1 (ubiquitin-associated protein 1)
- Pdcd10 (programmed cell death 10)
- Scg3 (secretogranin III)
- Fshb (follicle stimulating hormone beta)
- Zup1 (zinc finger containing ubiquitin peptidase 1)
- Nr2f6 (nuclear receptor subfamily 2, group F, member 6)

Further genes annotated to more specific terms (4):
Kcnma1, Resp18, Spsb1, Sybu

Identifier: BTO:0001073
Parent terms: is a endocrine gland; part of cerebellum
Child terms with annotated genes: anterior lobe (4)
